MAPKAPK2 (Homo sapiens): relations recorded in MSigDB transcription factor motif sets

MAPKAPK2 has its expression controlled by ELK1; ETS1; ETS2; ETV4; SRF; TFDP1.